# NR1H4 (nuclear receptor subfamily 1 group H member 4)

Organism: Homo sapiens
Source: ChEA3 tissue library, lymphatic
Content: genes co-expressed with the factor in samples of this tissue

Co-expressed genes (300):
MAT1A, PRAP1, ASPG, ORM1, C8B, GJB1, LRG1, CFB, ALDH8A1, C8A, HPR, MBL2, CYP2E1, CPN1, CFHR2, GDA, SLC43A1, ITIH3, SERPINA6, ALDOB, CPN2, GOT1, RIPPLY1, GPT, ARG1,
ORM2, HPX, SERPINF2, APCS, ASS1, LBP, ALDH4A1, TESC, ITIH4, SGK2, GLS2, C3P1, ADH6, PCK1, GOLT1A, MST1, ACNATP, F12, VWA1, ABCC6, OR10J6P, C9, APOB, SDS, CFHR1,
PC, LDHD, SLC27A2, HP, FGG, CREB3L3, APOC2, SDSL, SERPINA10, EPS8L2, OGDHL, PLA2G2A, ZNF511-PRAP1, SLC33A2, GPX3, C2orf72, MST1P2, APOA2, FBP1, SALL1, TRMT112P4, PAH, APOC4-APOC2, ABCC6P1, HJV,
SLC35C1, CFHR4, C4BPB, ABCG5, HAO1, ACY1, AGT, SLC17A2, RGN, APOC1, C4A, PGLYRP2, HAL, GC, RIDA, SDC1, GK, CHRD, AGXT, MPST, C4B_2, SEPHS2, PCSK1, CES1, VTN,
A1CF, RP4-608O15.3, PBLD, STARD10, FOXA2, SLC13A5, PLIN5, SLC22A7, CYP4F2, C4BPA, SLC16A14, TMEM176A, AMBP, TMEM82, ATP2B2, ERICH5, CPS1, CDHR2, SAA2, PXMP2, DUSP23, MASP2, FGFR4, EFNA1, DHODH,
SLC67A1-AS, CA12, CRPP1, FGA, TST, SHROOM1, CLRN3, RTKN, CRP, C5, HNF1A, MUC13, CHI3L1, CEBPA, SLC23A1, GPX2, HGD, BAAT, KRTAP5-6, SLC13A3, RP11-740C1.2, UGT3A1, FNDC4, REEP6, FGB,
GCKR, RP11-736N17.9, PCBD1, SERPINA3, TTYH2, ABCG8, SLC2A9, RAP2CP1, CYP4F3, POR, F7, MYH4, C8G, SMPX, PLA2G12B, ITIH2, ASL, KHK, HOGA1, TRIM55, PALM3, TMEM163, TTPA, RP5-966M1.6, C4B,
MMP15, SLC25A15, SLC28A1, SLC2A10, SCARB1, FXYD2, MGST1, MTARC2, CAMSAP3, HRG, HDHD3, DPYS, EFNA2, SLC2A2, RP11-350E12.4, SERPIND1, HKDC1, SLC22A11, CLDN2, QDPR, TLE6, PLPPR1, SDCBP2, IGFBP1, WDR13,
SAA1, UGT2B4, FAM20A, FA2H, CFHR3, CYP2C18, MSRB1, AGXT2, BHMT2, DEFB1, ABCC2, MFSD2A, RHOD, APOA4, RP11-248B24.5, AKR1C3, ITIH1, INHBC, SLC27A5, FN3K, ANXA9, SERINC2, RTN4RL2, TRIM40, CYP4F11,
PRODH2, C2, ASGR1, AKR1C1, APMAP, LIPC, SLCO1B1, AMDHD1, SLC1A1, MST1L, GLTPD2, C6, FABP1, FAM167B, ARHGEF10L, APOE, ADH4, ACMSD, CTH, ASGR2, SLC67A1, ARHGEF16, RP11-397G17.1, CFAP90, CFI,
PRKACA, LRRC73, APOA5, SLC17A1, CTB-96E2.2, GREM2, RNF128, TGM3, PGBD5, ECHDC2, LCN12, ECHS1, CPLX2, PPARGC1A, CRAT, SMLR1, AC007325.2, PRAMEF10, FGGY, F9, HABP2, KIF12, ANGPTL3, NGEF, ENDOG,
HPD, SLC17A9, CTB-50L17.14, KLHDC7A, ACSM2B, DUSP9, TYMP, CHCHD10, PRAMEF33, MRPL41, SLC22A12, HPN, ETNPPL, TRIM31, RAB5IF, DYDC2, KLC4, CDIPT, KAAG1, CYP21A2, TCEA3, GRAMD4, SLC7A9, G6PC1, TAT
